AZD-8055
Homo sapiens, Probes & Drugs

Targets (9):
- FECH (ferrochelatase): biochemical pActivity 5.16
- KCNH2 (potassium voltage-gated channel subfamily H member 2): biochemical pActivity 4.52
- MAPKAP1 (MAPK associated protein 1): biochemical pActivity 8.55
- MLST8 (MTOR associated protein MLST8): biochemical pActivity 9.1; cellular pActivity 7.57
- MTOR (mechanistic target of rapamycin kinase): inhibitor; biochemical pActivity 9.1; cellular pActivity 8.36; drug target
- PIK3CA (phosphatidylinositol-4,5-bisphosphate 3-kinase catalytic subunit alpha): biochemical pActivity 5.4
- PIK3R1 (phosphoinositide-3-kinase regulatory subunit 1): biochemical pActivity 5.25
- RICTOR (RPTOR independent companion of MTOR complex 2): biochemical pActivity 8.55
- RPTOR (regulatory associated protein of MTOR complex 1): biochemical pActivity 9.1; cellular pActivity 7.57
